# Pineoblastoma

Organism: Homo sapiens
Source: Enrichr library Rare Diseases GeneRIF ARCHS4 Predictions
Set type: genes associated with a disease
Resource: https://www.ncbi.nlm.nih.gov/gene/about-generif

Genes (200):
TACSTD2 ABCA12 NECTIN1 PANK3 CLTC REEP3 PROM2 SLC39A9 TP63 GRHL2 DSC3 CAPRIN1 SEC22B PTPN11 KDELR2 TRIM37 SRPRB MAL2 XPOT PERP CKAP5 PPL LRP11 FKBP4 RIPK4
SLC35F5 LAD1 UBE3C GNAS RALGAPB GCN1 DYNC1H1 PRPF8 ARFGEF2 KRT80 CNOT1 WSB2 CD46 STT3A RAB3B QPCT ZDHHC2 ESRP1 MYO5C TASOR2 RAD23B USP32 ABCC8 IPO7 ARHGAP35
CERS2 TNFRSF21 SLC39A6 SACK1B ERO1B TCF20 HOXC13 TMED4 RANBP2 PAPOLA GPR107 SLK ARHGEF5 CCDC47 TOM1L1 ASCC3 UBQLN1 CCDC6 CAND1 HECTD1 SCGN NCKAP1 KCTD3 ZNF217 LRPPRC
SPINT1 GSK3B FAM120A SSR1 ADGRF4 HADH PKP3 ESRP2 FNIP1 PCSK2 PTPRK KRT18 LARP4B OCLN SLC7A2 ZFP91 CSNK1A1 TJP1 DSG2 CANX HACD2 CTNNB1 EAF1 IQANK1 DLG1
KIF5B CNOT12 NHSL3 SACK1G INS SETD7 SEL1L NKX2-2 MYO5B SLC7A1 CTNNA1 TWF1 DSP ARCN1 MED13 TUFT1 PTPN3 PRELID3B ERBB3 SLC38A1 LARP1 DLG5 AFF4 TM9SF3 STRN3
DDB1 DNAJC3 EIF4B RAPH1 SDC1 MCCC2 EIF4G1 CDH3 NCOA3 G6PC2 SLC9A2 SEC16A PNPO RAB25 PIP4K2C HUWE1 AP1M2 ARHGEF12 JUP GALNT3 TPD52 EPN3 AHCTF1 PPP6R3 DIP2B
IGSF3 ACACA ZNF664 PAK2 ZC3H11A DNAJC22 CBX6 IARS2 RIN2 CSDE1 SPTSSB TSPYL1 TTC39A UGGT1 PRKDC PFKFB2 RALGAPA1 CPE BLTP2 ANKRD52 CHGB PIP5K1A SCG5 KRT8 RAB22A
FZD6 GTF2I CERS6 CTNND1 LYSMD1 FXYD2 EHF HOOK1 ACLY AP1G1 MYO1B IRF6 LURAP1L PAX6 SACK1H LSR OSBP SAR1B PATJ ARFGEF3 HDLBP PALS2 CDC42BPA CDCP1 SLC30A8
